mmu-miR-7063-5p
Mus musculus, DIANA-TarBase v9

Targets supported by HITS-CLIP (38):
Ago2 Anln Anxa7 Atg2b Cnot1 Col27a1 Cops2 Cse1l Dicer1 Dnajc11 Dnmt1 Edem1 Ei24 Errfi1 Fam107b Fat1 Foxk1 Gbp2b Hnrnpdl Hspa14 Igtp Il2rb Lmtk2 Mettl25b Mtmr3
Myo1c Numb Ppp6r3 Rps9 Scd2 Senp3 Siva1 Slk Stip1 Tasor Wdr82 Zfp280b Zkscan1
